# antennal trichoid sensillum T3

Organism: Drosophila melanogaster
Source: Alliance of Genome Resources curated wild-type expression

Antennal at4 sensillum that houses an ORN Or65a dendrite as well as the dendrites of ORNs Or47b and Or88a (Gonzales et al., 2021).

Genes expressed here (3):
- lush (lush): (adult stage, immunohistochemistry) PMID:11754509
- Obp83b (Odorant-binding protein 83b): (adult stage, immunohistochemistry) PMID:11754509
- Obp83a (Odorant-binding protein 83a): (adult stage, immunohistochemistry) PMID:11754509

Identifier: FBbt:00007350
Synonyms: antennal sensillum trichodeum T3
Parent terms: is a antennal trichoid sensillum at4
